Organism: Homo sapiens
Source: miEAA, NPInter mature

microRNAs (96):
- hsa-miR-1-3p
- hsa-miR-1224-3p
- hsa-miR-1226-3p
- hsa-miR-1227-3p
- hsa-miR-1243
- hsa-miR-1257
- hsa-miR-1262
- hsa-miR-1267
- hsa-miR-1272
- hsa-miR-128-3p
- hsa-miR-1283
- hsa-miR-1294
- hsa-miR-1305
- hsa-miR-1321
- hsa-miR-1324
- hsa-miR-138-2-3p
- hsa-miR-140-3p
- hsa-miR-148a-3p
- hsa-miR-181a-2-3p
- hsa-miR-187-3p
- hsa-miR-199a-3p
- hsa-miR-199b-3p
- hsa-miR-203a-3p
- hsa-miR-205-3p
- hsa-miR-206
- hsa-miR-216a-3p
- hsa-miR-221-3p
- hsa-miR-222-3p
- hsa-miR-27a-3p
- hsa-miR-27b-3p
- hsa-miR-28-3p
- hsa-miR-299-3p
- hsa-miR-301a-3p
- hsa-miR-301b-3p
- hsa-miR-3065-3p
- hsa-miR-30b-3p
- hsa-miR-3126-3p
- hsa-miR-3145-3p
- hsa-miR-3153
- hsa-miR-3156-5p
- hsa-miR-3162-5p
- hsa-miR-3174
- hsa-miR-3185
- hsa-miR-3190-5p
- hsa-miR-33a-3p
- hsa-miR-363-3p
- hsa-miR-3681-3p
- hsa-miR-371a-3p
- hsa-miR-373-3p
- hsa-miR-374b-3p
- hsa-miR-409-3p
- hsa-miR-410-3p
- hsa-miR-4252
- hsa-miR-4259
- hsa-miR-4261
- hsa-miR-4270
- hsa-miR-4272
- hsa-miR-4275
- hsa-miR-4282
- hsa-miR-4302
- hsa-miR-4314
- hsa-miR-4316
- hsa-miR-4318
- hsa-miR-452-3p
- hsa-miR-488-3p
- hsa-miR-494-3p
- hsa-miR-495-3p
- hsa-miR-520d-3p
- hsa-miR-524-3p
- hsa-miR-539-5p
- hsa-miR-545-3p
- hsa-miR-548c-3p
- hsa-miR-548d-3p
- hsa-miR-548e-3p
- hsa-miR-548f-3p
- hsa-miR-548t-5p
- hsa-miR-548u
- hsa-miR-548v
- hsa-miR-548x-3p
- hsa-miR-561-3p
- hsa-miR-562
- hsa-miR-570-3p
- hsa-miR-592
- hsa-miR-597-5p
- hsa-miR-599
- hsa-miR-606
- hsa-miR-613
- hsa-miR-616-3p
- hsa-miR-641
- hsa-miR-653-5p
- hsa-miR-7-1-3p
- hsa-miR-7-2-3p
- hsa-miR-744-3p
- hsa-miR-873-5p
- hsa-miR-891a-5p
- hsa-miR-892a

microRNA set: CITED2
